Set: mir638
Species: Homo sapiens
Database: Harmonizome dataset GeneRIF Biological Term Annotations
Description: microRNA 638. microRNAs (miRNAs) are short (20-24 nt) non-coding RNAs that are involved in post-transcriptional regulation of gene expression in multicellular organisms by affecting both the stability and translation of mRNAs. miRNAs are transcribed by RNA polymerase II as part of capped and polyadenylated primary transcripts (pri-miRNAs) that can be either protein-coding or non-coding. The primary transcript is cleaved by the Drosha ribonuclease III enzyme to produce an approximately 70-nt stem-loop precursor miRNA (pre-miRNA), which is further cleaved by the cytoplasmic Dicer ribonuclease to generate the mature miRNA and antisense miRNA star (miRNA*) products. The mature miRNA is incorporated into a RNA-induced silencing complex (RISC), which recognizes target mRNAs through imperfect base pairing with the miRNA and most commonly results in translational inhibition or destabilization of the target mRNA. The RefSeq represents the predicted microRNA stem-loop. [provided by RefSeq, Sep 2009] (NCBI Entrez Gene Database, 693223)
Set type: biological term
Association: gene-biological term associations from literature-supported statements describing functions of genes
Measurement: association by literature curation

Genes (5):
- MIR146A (microRNA 146a)
- MIR198 (microRNA 198)
- MIR638 (microRNA 638)
- NR4A3 (nuclear receptor subfamily 4 group A member 3)
- SOX2 (SRY-box transcription factor 2)
